Relations of Homo sapiens WEE2-AS1 in curated interaction databases, through Pathway Commons

WEE2-AS1 interacts with AASS (BioGRID) [PMID 36168628]; ACSL3 (BioGRID) [PMID 36168628]; ACTG1 (BioGRID) [PMID 36123327]; AGAP1 (BioGRID) [PMID 36168628]; AHNAK (BioGRID) [PMID 36123327]; AJUBA (BioGRID) [PMID 36168628]; AKAP11 (BioGRID) [PMID 36168628]; ALB (BioGRID) [PMID 36123327]; ALKBH4 (BioGRID) [PMID 36168628]; ANXA2 (BioGRID) [PMID 36123327]; ARL6IP4 (BioGRID) [PMID 36123327]; ASPSCR1 (BioGRID) [PMID 36168628]; ATAD3A (BioGRID) [PMID 36123327]; BCLAF1 (BioGRID) [PMID 36123327]; BRAT1 (BioGRID) [PMID 36168628]; CALML5 (BioGRID) [PMID 36123327]; CLPB (BioGRID) [PMID 36123327]; COPB2 (BioGRID) [PMID 36168628]; COPG1 (BioGRID) [PMID 36168628]; CSTF1 (BioGRID) [PMID 36168628]; CTNND1 (BioGRID) [PMID 36168628]; CTU2 (BioGRID) [PMID 36168628]; DAXX (BioGRID) [PMID 36168628]; DDX1 (BioGRID) [PMID 36168628]; DDX23 (BioGRID) [PMID 36168628].
WEE2-AS1 interacts with DIDO1 (BioGRID) [PMID 36168628]; DLST (BioGRID) [PMID 36168628]; DNAAF5 (BioGRID) [PMID 36168628]; DOHH (BioGRID) [PMID 36168628]; DPYSL4 (BioGRID) [PMID 36168628]; DSC1 (BioGRID) [PMID 36123327]; DSP (BioGRID) [PMID 36123327]; EEF1A1 (BioGRID) [PMID 36123327]; EGR2 (BioGRID) [PMID 36168628]; EIF3A (BioGRID) [PMID 36168628]; ELL (BioGRID) [PMID 36168628]; EMD (BioGRID) [PMID 36123327]; EPM2AIP1 (BioGRID) [PMID 36168628]; ERAP1 (BioGRID) [PMID 36168628]; ERH (BioGRID) [PMID 36123327]; EXOC4 (BioGRID) [PMID 36168628]; FAM120B (BioGRID) [PMID 36168628]; FAM83H (BioGRID) [PMID 36123327]; FLG (BioGRID) [PMID 36123327]; FLG2 (BioGRID) [PMID 36123327]; FMR1 (BioGRID) [PMID 36123327]; FOXK1 (BioGRID) [PMID 36168628]; FXR1 (BioGRID) [PMID 36123327]; FXR2 (BioGRID) [PMID 36123327]; GAB1 (BioGRID) [PMID 36168628].
WEE2-AS1 interacts with GAPDH (BioGRID) [PMID 36123327]; GBF1 (BioGRID) [PMID 36168628]; GNL3 (BioGRID) [PMID 36168628]; GRB10 (BioGRID) [PMID 36168628]; GSDME (BioGRID) [PMID 36168628]; GSN (BioGRID) [PMID 36123327]; GTF3C1 (BioGRID) [PMID 36168628]; GTPBP1 (BioGRID) [PMID 36168628]; GTSE1 (BioGRID) [PMID 36168628]; HARS1 (BioGRID) [PMID 36168628]; HAX1 (BioGRID) [PMID 36123327]; HMGA1 (BioGRID) [PMID 36123327]; HMGCS1 (BioGRID) [PMID 36168628]; HNRNPA2B1 (BioGRID) [PMID 36123327]; HNRNPC (BioGRID) [PMID 36123327]; HNRNPH1 (BioGRID) [PMID 36123327]; HNRNPH2 (BioGRID) [PMID 36168628]; HNRNPLL (BioGRID) [PMID 36168628]; HNRNPM (BioGRID) [PMID 36123327]; HSP90AA1 (BioGRID) [PMID 36123327]; HSP90AB1 (BioGRID) [PMID 36123327]; HSPA6 (BioGRID) [PMID 36123327]; HSPA8 (BioGRID) [PMID 36123327]; HSPB1 (BioGRID) [PMID 36123327]; IFIT1 (BioGRID) [PMID 36168628].
WEE2-AS1 interacts with IGF2BP1 (BioGRID) [PMID 36123327]; IGF2BP3 (BioGRID) [PMID 36168628]; KCTD3 (BioGRID) [PMID 36123327]; KIF20A (BioGRID) [PMID 36168628]; KIF22 (BioGRID) [PMID 36168628]; LAMC1 (BioGRID) [PMID 36168628]; LARP7 (BioGRID) [PMID 36168628]; LDLR (BioGRID) [PMID 36168628]; LUC7L2 (BioGRID) [PMID 36168628]; MAGED2 (BioGRID) [PMID 36168628]; MAP1A (BioGRID) [PMID 36168628]; MED23 (BioGRID) [PMID 36168628]; MINDY3 (BioGRID) [PMID 36168628]; MOB1A (BioGRID) [PMID 36123327]; MSH6 (BioGRID) [PMID 36168628]; MYH9 (BioGRID) [PMID 36123327]; MYO1C (BioGRID) [PMID 36123327]; NCKAP1 (BioGRID) [PMID 36123327]; NDFIP1 (BioGRID) [PMID 36168628]; NEK9 (BioGRID) [PMID 36168628]; NISCH (BioGRID) [PMID 36168628]; NPM1 (BioGRID) [PMID 36123327]; NTRK1 (BioGRID) [PMID 36168628]; NUP160 (BioGRID) [PMID 36168628]; NXF1 (BioGRID) [PMID 36168628].
WEE2-AS1 interacts with PABPC1 (BioGRID) [PMID 36123327]; PALS2 (BioGRID) [PMID 36168628]; PARP1 (BioGRID) [PMID 36168628]; PCMT1 (BioGRID) [PMID 36123327]; PDCD2L (BioGRID) [PMID 36123327]; PDXP (BioGRID) [PMID 36168628]; PIGU (BioGRID) [PMID 36168628]; PJA2 (BioGRID) [PMID 36123327]; PLEC (BioGRID) [PMID 36123327]; POP1 (BioGRID) [PMID 36123327]; PPL (BioGRID) [PMID 36123327]; PPM1F (BioGRID) [PMID 36168628]; PRKAR2A (BioGRID) [PMID 36168628]; PSMB1 (BioGRID) [PMID 36168628]; PSMD1 (BioGRID) [PMID 36168628]; PTK2 (BioGRID) [PMID 36168628]; QTRT2 (BioGRID) [PMID 36168628]; RAB5A (BioGRID) [PMID 36168628]; RAF1 (BioGRID) [PMID 36168628]; RARA (BioGRID) [PMID 36123327]; RETREG2 (BioGRID) [PMID 36168628]; RIGI (BioGRID) [PMID 32513696]; RPL13 (BioGRID) [PMID 36123327]; RPLP2 (BioGRID) [PMID 36123327]; RPN2 (BioGRID) [PMID 36168628].
WEE2-AS1 interacts with RPP30 (BioGRID) [PMID 36123327]; RPRD1B (BioGRID) [PMID 36168628]; RPS17 (BioGRID) [PMID 36123327]; RPS2 (BioGRID) [PMID 36123327]; RPS28 (BioGRID) [PMID 36168628]; RPS29 (BioGRID) [PMID 36123327]; RPS8 (BioGRID) [PMID 36123327]; S100A14 (BioGRID) [PMID 36123327]; S100A7 (BioGRID) [PMID 36123327]; SEC13 (BioGRID) [PMID 36123327]; SERBP1 (BioGRID) [PMID 36123327]; SHKBP1 (BioGRID) [PMID 36123327]; SHTN1 (BioGRID) [PMID 36168628]; SKIC2 (BioGRID) [PMID 36168628]; SLC25A11 (BioGRID) [PMID 36168628]; SLC27A3 (BioGRID) [PMID 36168628]; SNX8 (BioGRID) [PMID 36168628]; SQSTM1 (BioGRID) [PMID 36123327]; SRP68 (BioGRID) [PMID 36168628]; STAT5B (BioGRID) [PMID 36168628]; TANK (BioGRID) [PMID 36168628]; THBS1 (BioGRID) [PMID 36123327]; THRAP3 (BioGRID) [PMID 36123327]; TIMELESS (BioGRID) [PMID 36168628]; TMPO (BioGRID) [PMID 36123327].
WEE2-AS1 interacts with TOR1AIP2 (BioGRID) [PMID 36168628]; TPR (BioGRID) [PMID 36168628]; TRIM21 (BioGRID) [PMID 36123327]; TRIM56 (BioGRID) [PMID 36168628]; TRMT10C (BioGRID) [PMID 36168628]; TTC28 (BioGRID) [PMID 36168628]; TUBA1A (BioGRID) [PMID 36123327]; TUBA1B (BioGRID) [PMID 36123327]; TUBB3 (BioGRID) [PMID 36168628]; TUBB4B (BioGRID) [PMID 36123327]; U2AF1 (BioGRID) [PMID 36123327]; UBB (BioGRID) [PMID 36123327]; USP1 (BioGRID) [PMID 36123327]; XRCC6 (BioGRID) [PMID 36123327]; YBX1 (BioGRID) [PMID 36123327].